Organism: Macaca mulatta
Source: Gene Ontology annotations
Aspect: biological process
Evidence codes: IEA electronic annotation

Genes annotated directly (3):
- ERRFI1 (ERBB receptor feedback inhibitor 1): involved in, IEA
- FOXJ1 (forkhead box J1): involved in, IEA
- PKD1 (polycystin 1, transient receptor potential channel interacting): involved in, IEA

Further genes annotated to more specific terms (3):
- GRHL2 (grainyhead like transcription factor 2)
- NFIB (nuclear factor I B)
- STRA6 (signaling receptor and transporter of retinol STRA6)

GO term: lung epithelium development
The biological process whose specific outcome is the progression of the lung epithelium from an initial condition to its mature state. This process begins with the formation of lung epithelium and ends with the mature structure. The lung epithelium is the specialized epithelium that lines the inside of the lung.
Identifier: GO:0060428
Synonyms: pulmonary epithelium development
Parent terms: is a epithelium development; part of lung development
Child terms with annotated genes: lung epithelial cell differentiation (2); alveolar primary septum development (1)
